Relations of Homo sapiens APC2 in curated interaction databases, through Pathway Commons

APC2 interacts with ACTA1 (BioGRID) [PMID 11691822]; ACTB (HPRD) [PMID 16212417]; ACTN4 (HPRD) [PMID 16212417]; ALB (HPRD) [PMID 16212417]; ANAPC1 (HPRD) [PMID 16648845]; ANAPC10 (HPRD) [PMID 16648845]; ANAPC11 (HPRD) [PMID 16648845]; ANAPC4 (HPRD) [PMID 16648845]; ANAPC5 (HPRD) [PMID 16648845]; ANAPC7 (HPRD) [PMID 16648845]; AXIN2 (BioGRID) [PMID 10021369]; CAPZA1 (HPRD) [PMID 16212417]; CAPZA2 (HPRD) [PMID 16212417]; CDC16 (HPRD) [PMID 16648845]; CDC23 (HPRD) [PMID 16648845]; CDC26 (HPRD) [PMID 16648845]; CDC27 (HPRD) [PMID 16648845, 17187060]; CTNNB1 (BioGRID/HPRD) [PMID 9823329, 10021369, 10074433, 16212417, 16510875, 23840886]; DDX56 (HPRD) [PMID 16169070]; DIO2 (HPRD) [PMID 12865408]; DISC1 (IntAct) [PMID 31413325]; DSCAM (IntAct) [PMID 35914814]; EIF6 (HPRD) [PMID 16169070]; ELOB (HPRD) [PMID 11739384]; ELOC (HPRD) [PMID 11739384].
APC2 interacts with FXR1 (IntAct/BioGRID) [PMID 21653829]; FZR1 (HPRD) [PMID 17187060]; HSPA5 (HPRD) [PMID 16212417]; KIF20A (BioGRID) [PMID 31586073]; KRT1 (HPRD) [PMID 16212417]; KRT9 (HPRD) [PMID 16212417]; MAPRE1 (BIND/IntAct/HPRD) [PMID 10644998]; MAPRE3 (BIND/IntAct/HPRD) [PMID 10644998]; MCM5 (HPRD) [PMID 16212417]; NEK4 (IntAct/BioGRID) [PMID 25798074]; NFX1 (BioGRID) [PMID 17267499]; NLGN3 (IntAct/BioGRID) [PMID 21653829]; RB1 (HPRD) [PMID 17187060]; RPSA (HPRD) [PMID 16212417]; SEC23A (HPRD) [PMID 16212417]; SEC61B (HPRD) [PMID 16212417]; SMARCA2 (IntAct/BioGRID) [PMID 21653829]; TGM2 (HPRD) [PMID 16212417]; TIMP2 (IntAct) [PMID 17353931]; TP53BP2 (IntAct/BioGRID) [PMID 10646860]; TRIM28 (HPRD) [PMID 16212417]; VHL (HPRD) [PMID 11739384]; VIRMA (BioGRID) [PMID 29507755]; YAP1 (IntAct/BioGRID) [PMID 35044719]; YBX1 (IntAct) [PMID 22118625].
APC2 is in a complex with AXIN1 (IntAct) [PMID 14681455, 23169527, 25200911]; AXIN2 (IntAct) [PMID 14681455, 23169527, 25200911]; CSNK1A1 (IntAct) [PMID 14681455, 23169527, 25200911]; GSK3A (IntAct) [PMID 14681455, 23169527, 25200911]; GSK3B (IntAct) [PMID 14681455, 23169527, 25200911].